Organism: Caenorhabditis elegans
Source: WormBase phenotype annotations

Genes whose perturbation gives this phenotype (1):
- fcd-2 (FANCD2): (allele) WBPaper00028819

Phenotype: cell UV hypersensitive
Cells respond to a lower dosage of UV or a shorter exposure compared to control animals.
Identifier: WBPhenotype:0001390
Parent terms: is a cell UV response variant
